# Retinitis punctata albescens (disorder)

Organism: Homo sapiens
Source: DisGeNET, curated associations
Class: Disease or Syndrome

Associated genes (4):
- RHO (rhodopsin): score 0.72; CTD, GENOMICS_ENGLAND, ORPHANET; 1 papers
- RLBP1 (retinaldehyde binding protein 1): score 0.70; CTD, ORPHANET; 3 papers
- PRPH2 (peripherin 2): score 0.54; CTD, ORPHANET; 1 papers
- RDH5 (retinol dehydrogenase 5): score 0.51; CTD, ORPHANET; 1 papers

UMLS: C1405854
